Organism: Homo sapiens
Source: Enrichr library DisGeNET
Set type: genes associated with a disease
Resource: https://www.disgenet.org

Genes (46):
- CYP2B6 (cytochrome P450 family 2 subfamily B member 6)
- WAS (WASP actin nucleation promoting factor)
- TRPV1 (transient receptor potential cation channel subfamily V member 1)
- PRKCE (protein kinase C epsilon)
- PIP (prolactin induced protein)
- SCN9A (sodium voltage-gated channel alpha subunit 9)
- P2RX3 (purinergic receptor P2X 3)
- SLC12A5 (solute carrier family 12 member 5)
- ACP3 (acid phosphatase 3)
- CACNA1H (calcium voltage-gated channel subunit alpha1 H)
- CALCA (calcitonin related polypeptide alpha)
- ADCYAP1 (adenylate cyclase activating polypeptide 1)
- SLC6A4 (solute carrier family 6 member 4)
- ACP5 (acid phosphatase 5, tartrate resistant)
- ATXN3 (ataxin 3)
- KCNA2 (potassium voltage-gated channel subfamily A member 2)
- IDO1 (indoleamine 2,3-dioxygenase 1)
- NGF (nerve growth factor)
- ADRB2 (adrenoceptor beta 2)
- TRAP1 (TNF receptor associated protein 1)
- GRM8 (glutamate metabotropic receptor 8)
- KCNS1 (potassium voltage-gated channel modifier subfamily S member 1)
- CRHBP (corticotropin releasing hormone binding protein)
- P2RX7 (purinergic receptor P2X 7)
- COMT (catechol-O-methyltransferase)
- GAD2 (glutamate decarboxylase 2)
- CCR2 (C-C motif chemokine receptor 2)
- KNG1 (kininogen 1)
- SERPINA6 (serpin family A member 6)
- AMELX (amelogenin X-linked)
- P2RX2 (purinergic receptor P2X 2)
- GRK2 (G protein-coupled receptor kinase 2)
- NLRP3 (NLR family pyrin domain containing 3)
- GCH1 (GTP cyclohydrolase 1)
- IL17A (interleukin 17A)
- CHRNA4 (cholinergic receptor nicotinic alpha 4 subunit)
- CTSG (cathepsin G)
- CD274 (CD274 molecule)
- PCSK6 (proprotein convertase subtilisin/kexin type 6)
- POMC (proopiomelanocortin)
- BDNF (brain derived neurotrophic factor)
- OPRM1 (opioid receptor mu 1)
- MTG1 (mitochondrial ribosome associated GTPase 1)
- PNOC (prepronociceptin)
- CACNG2 (calcium voltage-gated channel auxiliary subunit gamma 2)
- BDKRB1 (bradykinin receptor B1)

Gene list: Chronic pain
